Organism: Homo sapiens
Source: miEAA, miRBase Seed family mature

microRNAs (1):
hsa-miR-4742-5p

microRNA set: CAGGCAA
